Organism: Homo sapiens
Source: Harmonizome dataset ENCODE Transcription Factor Binding Site Profiles (part 1 of 2)
Set type: transcription factor binding site profile
Association: gene-transcription factor binding site profile associations by binding of transcription factor near transcription start site of gene in cell line
Measurement: transcription factor DNA-binding by ChIP-seq

Genes (5502):
A2ML1, AAA1, AAAS, AACS, AADAT, AAMDC, AANAT, AARD, AARS2, AARSD1, AASDHPPT, ABCA1, ABCA15P, ABCA17P, ABCA2, ABCA3, ABCB10, ABCB8, ABCC5, ABCD1, ABCD4, ABHD13, ABHD14A, ABHD14A-ACY1, ABHD14B,
ABHD15, ABHD18, ABHD3, ABHD6, ABHD8, ABI1, ABITRAM, ABLIM3, ABO, ABR, ABT1, ABTB2, ABTB3, ACAD11, ACADVL, ACAP3, ACBD3, ACBD4, ACBD5, ACBD7, ACCS, ACER3, ACHE, ACIN1, ACKR1,
ACKR3, ACOT1, ACOT11, ACOT12, ACOT13, ACRV1, ACSF2, ACSM1, ACSS2, ACTB, ACTL10, ACTL6A, ACTL8, ACTL9, ACTR1A, ACTR1B, ACTR3C, ACVR1, ACVR1C, ACY1, ADAM11, ADAM12, ADAM15, ADAM17, ADAM23,
ADAM30, ADAM8, ADAMTS1, ADAMTS10, ADAMTS14, ADAMTS15, ADAMTS16, ADAMTS17, ADAMTS18, ADAMTS19, ADAMTS2, ADAMTS20, ADAMTS3, ADAMTS4, ADAMTS5, ADAMTS7, ADAMTS8, ADAMTS9, ADAMTS9-AS2, ADAMTSL2, ADAMTSL3, ADAMTSL5, ADAP1, ADAP2, ADCK5,
ADCY1, ADCY2, ADCY4, ADCY5, ADCYAP1, ADCYAP1R1, ADD2, ADGRB2, ADGRE2, ADGRG2, ADGRG3, ADGRG6, ADIRF, ADISSP, ADK, ADM, ADM5, ADNP, ADORA1, ADORA2B, ADPGK, ADPRM, ADPRS, ADRA1B, ADRA1D,
ADRA2A, ADRA2B, ADRA2C, ADRB3, ADRM1, ADSL, ADSS1, ADSS2, AEBP1, AFAP1L2, AFDN, AFDN-DT, AFF1, AFG3L2, AFMID, AFP, AFTPH, AGAP1, AGAP2, AGAP3, AGBL1, AGBL3, AGFG1, AGMAT, AGO1,
AGO2, AGRN, AGT, AHCY, AHCYL1, AHSA1, AHSG, AIF1L, AIG1, AIPL1, AIRIM, AJAP1, AJM1, AJUBA, AK3, AKAP1, AKAP12, AKAP17A, AKAP5, AKAP8L, AKR1B1, AKR1B15, AKR7A2P1, ALAD, ALCAM,
ALDH1A2, ALDH1B1, ALDH3A2, ALDH3B1, ALDH5A1, ALDH7A1, ALG10, ALG10B, ALG13, ALG1L1P, ALG3, ALG5, ALK, ALKAL2, ALKBH2, ALKBH4, ALKBH5, ALKBH8, ALOX12P2, ALOXE3, ALPK3, ALPL, ALS2CL, AMBP, AMER1,
AMFR, AMIGO2, AMIGO3, AMPD3, AMPH, AMZ1, ANAPC2, ANGEL1, ANGPT1, ANGPTL5, ANK3, ANKAR, ANKH, ANKK1, ANKLE1, ANKMY1, ANKRD10, ANKRD11, ANKRD13B, ANKRD13D, ANKRD17, ANKRD18A, ANKRD18B, ANKRD18DP, ANKRD19P,
ANKRD2, ANKRD20A11P, ANKRD20A2P, ANKRD20A3P, ANKRD20A4P, ANKRD20A5P, ANKRD31, ANKRD36, ANKRD36B, ANKRD39, ANKRD44, ANKRD45, ANKRD46, ANKRD52, ANKRD53, ANKRD6, ANKRD63, ANKRD65, ANKS6, ANO3, ANO5, ANO6, ANO8, ANP32B, ANTKMT,
ANTXR1, ANXA2P2, ANXA2R, ANXA5, AOC2, AOX1, AP1AR, AP1B1P1, AP1G2, AP2A2, AP3B1, AP3M1, AP3M2, AP4B1, AP4E1, AP5S1, APBA1, APBA2, APBA3, APBB2, API5, APOA1, APOA5, APOB, APOBEC1,
APOBEC3B, APOD, APOE, APOL2, APOL5, APOO, APP, APPL2, APRT, AQP3, AQP6, AQP7, AQP7P1, AQR, ARAF, ARAP2, ARB2A, ARC, ARF5, ARF6, ARFGAP2, ARFIP1, ARFRP1, ARG2, ARHGAP22,
ARHGAP26, ARHGAP27, ARHGAP29, ARHGAP42, ARHGDIA, ARHGEF10, ARHGEF12, ARHGEF16, ARHGEF17, ARHGEF2, ARHGEF3, ARHGEF39, ARHGEF40, ARID2, ARK2N, ARL15, ARL2, ARL2-SNX15, ARL3, ARL4A, ARL5C, ARL6IP1, ARL6IP6, ARL8B, ARMC12,
ARMC5, ARMCX6, ARMH3, ARPC3, ARPC5L, ARRB1, ARRB2, ARRDC3, ARSA, ARSI, ARSK, ARTN, ARV1, ASAP2, ASB12, ASB16, ASB6, ASB8, ASB9P1, ASCL2, ASCL4, ASF1A, ASF1B, ASIC1, ASNSD1,
ASPG, ASPNAT, ASTL, ASTN2, ATAD2B, ATCAY, ATF1, ATF4, ATF7IP, ATG101, ATG13, ATG16L1, ATG16L2, ATL1, ATL2, ATL3, ATM, ATMIN, ATN1, ATOH7, ATOSB, ATOX1, ATP12A, ATP1B3, ATP2B4,
ATP2C2, ATP4A, ATP5F1D, ATP5MC2, ATP5ME, ATP5MJ, ATP6V0A4, ATP6V0C, ATP6V0CP3, ATP6V0D1, ATP6V0E1, ATP6V1A, ATP6V1D, ATP6V1F, ATP6V1G2, ATP7A, ATP8B2, ATP8B3, ATP8B5P, ATRNL1, ATXN1, ATXN3, ATXN7L1, ATXN7L2, ATXN7L3B,
AVIL, AVPI1, AVPR1A, AVPR1B, AXIN1, AZGP1P1, AZI2, AZIN1, B2M, B3GALNT2, B3GALT4, B3GALT6, B3GAT2, B3GLCT, B3GNT7, B3GNT9, B4GALNT1, B4GALNT4, B4GALT4, B4GALT6, B4GALT7, BAALC, BAALC-AS2, BACC1, BACE1,
BACE2, BAG1, BAG3, BAHD1, BAIAP2L1, BAK1, BAMBI, BANK1, BANP, BARX2, BASP1, BASP1-AS1, BATF2, BATF3, BAZ2A, BBOX1, BBS10, BBS12, BBS5, BCAM, BCAP29, BCAP31, BCAR3, BCAS4, BCL11B,
BCL2, BCL2L1, BCL6B, BCL7C, BCO2, BCORP1, BCR, BCRP2, BCS1L, BDH2, BECN1, BEND3, BEND6, BEST4, BGN, BHLHE40, BHMT, BICD1, BICD2, BICDL3P, BIRC2, BIRC3, BIRC7, BIVM, BLID,
BLOC1S3, BLTP2, BLTP3A, BLVRB, BMF, BMP1, BMP2K, BMP4, BNIP1, BNIP2, BOD1, BOD1L1, BOLA3, BOLA3-DT, BOLL, BPGM, BPI, BPIFA2, BPTF, BRAF, BRAT1, BRD3OS, BRD7, BRD8, BRF2,
BRI3BP, BRPF3, BRSK2, BRWD1, BRWD1-AS1, BRWD3, BTBD17, BTBD18, BTC, BTG1, BTG4, BTN2A3P, BYSL, C10orf120, C10orf90, C11orf16, C11orf24, C11orf86, C12orf42, C12orf56, C12orf57, C12orf71, C14orf119, C14orf132, C15orf40,
C16orf86, C17orf67, C18orf54, C19orf12, C19orf25, C19orf81, C1GALT1, C1orf115, C1orf141, C1orf174, C1orf210, C1orf220, C1orf35, C1orf50, C1orf52, C1orf56, C1QBP, C1QC, C1QL1, C1QL2, C1QL3, C1QL4, C1QTNF1, C1R, C1RL,
C1RL-AS1, C1S, C20orf141, C20orf203, C22orf31, C2CD4A, C2orf66, C2orf72, C3orf18, C3orf36, C3orf49, C4orf46, C6orf141, C6orf89, C8G, C8orf34, C8orf82, C9orf163, C9orf40, C9orf50, CA1, CA10, CA11, CA13, CA14,
CA2, CAAP1, CAB39, CAB39L, CABLES2, CABP1, CACNA1B, CACNA1C, CACNA1H, CACNA1S, CACNA2D1, CACNA2D2, CACNB3, CACNG7, CACYBP, CAD, CADM1, CADM2, CADPS, CADPS2, CAGE1, CALB2, CALCB, CALCRL, CALHM5,
CALM2, CAMK1D, CAMK2B, CAMK2D, CAMLG, CAMTA1, CAMTA2, CAPN1, CAPN5, CAPN7, CAPRIN2, CARHSP1, CARINH, CARM1, CARMIL1, CARMIL2, CARNMT1, CARS1, CASKIN1, CASKIN2, CASP10, CASP6, CASP7, CASP8, CASTOR1,
CASTOR3P, CATIP, CATSPER4, CATSPERD, CATSPERG, CATSPERZ, CAV1, CBL, CBLC, CBLL1, CBLN1, CBLN2, CBR4, CBS, CBX2, CBX4, CBX6, CBY2, CBY3, CC2D2B, CCBE1, CCDC107, CCDC110, CCDC124, CCDC127,
CCDC137, CCDC142, CCDC144A, CCDC144BP, CCDC144CP, CCDC144NL, CCDC148, CCDC149, CCDC150, CCDC171, CCDC175, CCDC178, CCDC180, CCDC184, CCDC28B, CCDC39, CCDC42, CCDC59, CCDC6, CCDC63, CCDC66, CCDC71L, CCDC73, CCDC80, CCDC83,
CCDC85A, CCDC85B, CCDC87, CCDC88B, CCDC88C, CCDC90B, CCDC92, CCDC97, CCDC9B, CCER1, CCKBR, CCL1, CCL16, CCL27, CCL8, CCN1, CCN2, CCN3, CCNB2, CCND1, CCNDBP1, CCNG2, CCNI2, CCNL2, CCP110,
CCPG1, CCR1, CCR10, CCR5, CCS, CCT2, CCT3, CCZ1, CCZ1B, CD14, CD160, CD164, CD1B, CD209, CD22, CD24, CD274, CD276, CD300LB, CD300LG, CD55, CD58, CD6, CD80, CD82,
CD8A, CDAN1, CDC14A, CDC14B, CDC20, CDC20B, CDC26, CDC34, CDC37, CDC37L1, CDC40, CDC42BPG, CDC42EP1, CDC42EP2, CDC42EP4, CDC42SE1, CDC50B, CDC7, CDC73, CDCA4, CDCA8, CDH13, CDH2, CDH22, CDH23,
CDH24, CDH4, CDHR2, CDIPT, CDK13, CDK14, CDK17, CDK20, CDK2AP1, CDK3, CDK5, CDK5RAP3, CDK9, CDKL4, CDKN1C, CDKN2A-AS1, CDKN2B, CDKN2C, CDKN2D, CDON, CDR2L, CDRT15P3, CDS2, CDX1, CDX4,
CDYL2, CEACAM1, CEACAM3, CEACAM5, CEACAM6, CEACAM8, CEBPA, CEBPB, CEBPD, CEBPE, CEBPG, CECR3, CELF1, CELF3, CELF5, CELSR1, CELSR2, CELSR3, CEMIP, CEMIP2, CEMP1, CENATAC, CENPB, CENPL, CENPN,
CENPS, CENPS-CORT, CENPV, CEP104, CEP120, CEP126, CEP135, CEP162, CEP43, CEP57, CEP70, CEP85, CEP95, CERCAM, CERKL, CERS1, CERS5, CES3, CETN4P, CFAP157, CFAP184, CFAP251, CFAP276, CFAP299, CFAP52,
CFAP58, CFAP68, CFAP77, CFAP90, CFL1, CFLAR-AS1, CFP, CFTR, CGB1, CGB2, CGB7, CGRRF1, CHAC2, CHAF1A, CHCHD10, CHCHD5, CHCHD6, CHCT1, CHD1L, CHD2, CHD5, CHD9, CHDH, CHEK1, CHGB,
CHLSN, CHMP4C, CHMP5, CHMP6, CHP1, CHPF, CHRM1, CHRNA3, CHRNA7, CHRNB4, CHRND, CHRNE, CHST11, CHST12, CHST13, CHST2, CHST7, CHSY3, CIAO1, CIAO3, CIART, CIB1, CIB2, CIITA, CILK1,
CILP, CIMIP5, CIROZ, CISD3, CISH, CITED2, CITED4, CIZ1, CKB, CKLF, CKLF-CMTM1, CLASP2, CLCF1, CLCN2, CLCN3, CLCNKB, CLDN1, CLDN2, CLDN6, CLDN7, CLEC11A, CLEC12B, CLEC14A, CLGN, CLIC6,
CLIP1, CLN3, CLOCK, CLPB, CLSTN2, CLTA, CLTB, CLU, CLUL1, CMKLR1, CMPK2, CMTM3, CMTM4, CMTM8, CNEP1R1, CNIH1, CNKSR1, CNMD, CNN3, CNNM2, CNNM3, CNNM4, CNOT11, CNOT6L, CNPPD1,
CNPY1, CNPY2, CNTFR, CNTN4, CNTN5, CNTNAP1, CNTNAP4, COA5, COBLL1, COCH, COG1, COG2, COG3, COG8, COIL, COL12A1, COL13A1, COL14A1, COL16A1, COL18A1, COL19A1, COL1A1, COL1A2, COL20A1, COL21A1,
COL22A1, COL23A1, COL26A1, COL27A1, COL6A4P1, COL8A2, COL9A2, COLCA1, COLEC11, COLEC12, COMMD7, COMTD1, COPS5, COPS7B, COPS8, COPZ1, COPZ2, COQ10A, COQ2, COQ6, CORIN, CORO1C, CORO2A, CORO2B, COX11,
COX14, COX15, COX6A1, COX7A2L, COX7B, COXFA4L2, COXFA4L3, CPA1, CPE, CPEB1, CPEB3, CPED1, CPNE2, CPNE4, CPNE5, CPNE7, CPNE8, CPS1-IT1, CPSF1, CPSF7, CPT1C, CPZ, CR2, CRABP2, CRACDL,
CRACR2A, CRB2, CRBN, CREB3L1, CREB3L2, CREB5, CREBZF, CREG2, CRELD1, CREM, CRH, CRIM1, CRIP1, CRIP3, CRISPLD1, CRK, CRKL, CRLF3, CRMA, CRPPA, CRY1, CRYBB2P1, CRYBG1, CRYM, CRYZ,
CSDE1, CSF1R, CSF3, CSH2, CSHL1, CSK, CSMD3, CSNK1A1, CSNK1G1, CSNK2A2, CSPP1, CSRP2, CST2, CST4, CST9, CSTF3, CT45A1, CT45A6, CT62, CTAGE7P, CTBP2, CTCF, CTCFL, CTDNEP1, CTDSPL2,
CTHRC1, CTNNA1, CTNNA2, CTNNA3, CTNND2, CTPS1, CTRL, CTSA, CTSL, CTSO, CTTNBP2NL, CTXN1, CUL5, CUTA, CUTC, CUX1, CUX2, CUZD1, CWH43, CXADR, CXCL1, CXCL12, CXCL2, CXCL5, CXCR2,
CXCR3, CXorf38, CXorf58, CXorf66, CXXC1, CYB561, CYB561D1, CYB5A, CYB5D1, CYB5R1, CYBC1, CYC1, CYP1A1, CYP1B1, CYP20A1, CYP26A1, CYP26C1, CYP27B1, CYP2A13, CYP2A6, CYP3A7, CYP46A1, CYP4V2, CYP51A1, CYP7B1,
CYREN, CYRIB, CYS1, CYTH4, D2HGDH, DAAM2, DAB1, DAB2, DACT3, DAGLA, DALRD3, DAPK1, DAPK2, DAPK3, DARS2, DAZAP1, DAZL, DBIL5P, DBNDD1, DCAF15, DCAF17, DCAF5, DCC, DCLK3, DCLRE1B,
DCTD, DCTN1, DCTN6, DCTPP1, DCUN1D2, DCXR, DDAH1, DDAH2, DDIT4, DDOST, DDX11L10, DDX11L2, DDX18, DDX20, DDX21, DDX23, DDX46, DDX47, DDX5, DDX6, DEAF1, DECR1, DECR2, DEF6, DEF8,
DEFA10P, DEFB121, DEFB123, DEFB132, DEK, DENND1B, DENND1C, DENND4B, DENND6B, DENR, DEPDC1B, DEPTOR, DESI2, DET1, DFFB, DGAT1, DGAT2, DGCR5, DGCR6, DGKA, DGKH, DHDH, DHFR, DHPS, DHRS13,
DHRS4, DHRS4-AS1, DHRS4L1, DHRS7, DHX34, DHX8, DHX9, DIAPH1, DIO3, DIP2B, DIPK1A, DIRAS2, DIRAS3, DIRC3, DISP3, DKK1, DKK2, DKKL1, DLAT, DLEC1, DLG4, DLGAP1, DLK2, DLL3, DLL4,
DLX1, DLX2, DLX3, DMAC2, DMAC2L, DMRT2, DMRT3, DMTN, DNAAF1, DNAAF2, DNAAF3, DNAAF9, DNAH10, DNAH11, DNAH7, DNAJB1, DNAJB2, DNAJB8-AS1, DNAJC11, DNAJC15, DNAJC22, DNAJC6, DNASE1, DNER, DNLZ,
DNM1, DNM2, DNMBP, DNMT3A, DNMT3B, DNPEP, DNPH1, DOC2GP, DOCK3, DOCK5, DOCK6, DOCK8, DOCK8-AS1, DOK2, DOP1A, DPAGT1, DPEP3, DPH1, DPH7, DPP3, DPP6, DPP7, DPP8, DPY19L1, DPYSL3,
DPYSL5, DRC12, DRC2, DRC8, DRD1, DRD3, DSC2, DSEL, DSN1, DTD1, DTL, DTNA, DTWD1, DTWD2, DTX4, DUSP1, DUSP11, DUSP13B, DUSP14, DUSP16, DUSP18, DUSP2, DUSP23, DUSP28, DUSP7,
DUSP9, DVL1, DYNC1LI2, DYNC2H1, DYNLL1, DYNLL2, DYNLT2, DYNLT4, DYNLT5, DYRK2, DYRK3, DYSF, DZIP1L, E2F2, E2F3, EARS2, EBF2, ECE2, ECEL1, ECHDC2, ECI1, ECSIT, EDAR, EDN1, EDN2,
EEA1, EEF1A2, EEF1AKMT2, EEF1D, EEF2, EEF2K, EEIG2, EFCAB10, EFCAB11, EFCAB13, EFHD1, EFNA4, EFNB1, EFNB2, EFR3B, EGFEM1P, EGFLAM, EGLN2, EGR1, EGR2, EGR4, EHBP1L1, EHD1, EHD2, EHD3,
EHD4, EI24, EID2, EID2B, EIF1, EIF1B, EIF2B4, EIF2D, EIF2S1, EIF2S3, EIF3F, EIF3G, EIF3J, EIF4E2, EIF4E3, EIF4EBP1, EIF4EBP3, EIF5B, ELAPOR1, ELAPOR2, ELAVL3, ELAVL4, ELF3, ELF5, ELFN1,
ELFN2, ELK4, ELL, ELL2, ELL3, ELMO1, ELMO3, ELMOD2, ELN, ELOA2, ELOF1, ELOVL2, ELOVL4, ELOVL7, ELP1, ELP5, ELP6, EMB, EMC9, EME2, EML1, EML3, EMP2, ENC1, ENDOG,
ENKD1, ENOPH1, ENOSF1, ENOX1, ENPP1, ENTPD4, ENTREP2, EOGT, EOLA2, EOMES, EP400, EPB41L4A, EPB41L4A-AS1, EPB41L4B, EPC1, EPC2, EPCIP-AS1, EPDR1, EPHA1, EPHA10, EPHA2, EPHA4, EPHA5, EPHA6, EPHB1,
EPHB2, EPHB3, EPHB4, EPHB6, EPHX1, EPHX3, EPM2AIP1, EPN3, EPO, EPOP, EPOR, EPPIN, EPPIN-WFDC6, EPRS1, EPX, ERBB3, ERBIN, ERC2, ERCC2, ERCC4, ERCC5, ERLIN2, ERMARD, ERMN, ERMP1,
ERP27, ERP29, ESAM, ESCO1, ESPL1, ESPN, ESR1, ESRP1, ESRP2, ESRRA, ESS2, ESX1, ESYT1, ETFDH, ETS2, ETV1, EVA1C, EVI5L, EXD1, EXD3, EXOC2, EXOG, EXOSC2, EXOSC3, EXOSC6,
EXOSC8, EXT2, EXTL3, EYA1, F10, F13B, F2R, F2RL1, F2RL3, F5, FA2H, FABP5, FADS1, FADS2, FAF1, FAF2, FAIM2, FAM107A, FAM111A, FAM120A, FAM120A2P, FAM120AOS, FAM124A, FAM131C, FAM133B,
FAM151B, FAM156A, FAM161B, FAM162A, FAM167A, FAM167B, FAM168A, FAM170B, FAM171A1, FAM171A2, FAM178B, FAM181B, FAM184A, FAM193A, FAM194C, FAM199X, FAM201A, FAM204A, FAM20A, FAM215A, FAM216A, FAM217B, FAM220A, FAM221A, FAM222A,
FAM225A, FAM225B, FAM227B, FAM241A, FAM241B, FAM32A, FAM3C, FAM43A, FAM47E-STBD1, FAM50B, FAM53B, FAM66B, FAM66C, FAM66D, FAM76A, FAM76B, FAM78A, FAM78B, FAM86C2P, FAM89B, FAM8A1, FANCF, FANCI, FAR1, FARP1,
FASN, FAT4, FAXC, FBN3, FBXL19-AS1, FBXL21P, FBXL8, FBXO11, FBXO16, FBXO17, FBXO31, FBXO34, FBXO4, FBXO41, FBXO42, FBXO43, FBXO46, FBXO47, FBXO6, FBXO7, FBXW5, FCHO2, FCHSD2, FCN3, FCRL6,
FCSK, FDPS, FDX1, FDXACB1, FEM1A, FEM1B, FERMT1, FERMT2, FERMT3, FES, FFAR1, FFAR3, FGF1, FGF14, FGF14-IT1, FGF18, FGF19, FGF7, FGF8, FGF9, FGFBP2, FGFBP3, FGFR1, FGFR4, FHIP2A,
FHOD1, FHOD3, FIBCD1, FIBP, FICD, FIGLA, FIGN, FIMP1, FIS1, FITM2, FJX1, FKBP10, FKBP11, FKBP7, FLI1, FLJ25758, FLJ33534, FLJ36777, FLJ42351, FLJ44511, FLJ45513, FLNA, FLNB, FLOT2, FLRT2,
FLRT3, FLT3LG, FLT4, FLVCR2, FMC1, FMN2, FMNL3, FMO4, FMOD, FNDC1, FNDC5, FNDC8, FNTB, FOLH1B, FOSB, FOXA1, FOXA2, FOXA3, FOXC1, FOXD2, FOXD3, FOXG1, FOXH1, FOXL2, FOXL2NB,
FOXO1, FOXQ1, FOXS1, FPGS, FRA10AC1, FRAS1, FRAT1, FRAT2, FREM2, FRG1, FRMD3, FRMD5, FRMD6-AS1, FRMPD4, FRS2, FRS3, FSCB, FSD1L, FSIP2, FST, FSTL4, FTCDNL1, FTSJ1, FTSJ3, FUBP1,
FUCA1, FUCA2, FUNDC1, FUT4, FUT8, FUT9, FUZ, FXN, FXR1, FXR2, FXYD1, FXYD3, FXYD5, FXYD7, FYB2, FYN, FYTTD1, FZD4, FZD5, FZD7, FZD8, G3BP1, GAA, GAB2, GAB4,
GABBR2, GABPB2, GABRA5, GABRB1, GAD1, GADD45B, GADD45G, GAL3ST4, GALK1, GALNS, GALNT10, GALNT11, GALNT12, GALNT13, GALNT14, GALNT16, GALNT17, GALNT18, GALNT4, GALR2, GALR3, GALT, GAMT, GAPVD1, GAREM1,
GAREM2, GARIN1A, GAS1, GAS2, GASK1B, GATA3, GATA6, GATAD1, GATAD2B, GATB, GATM, GBA1LP, GBA3, GBX1, GBX2, GCFC2, GCG, GCH1, GCHFR, GCLC, GCLM, GCM2, GDAP1L1, GDE1, GDF1,
GDF15, GDF5, GDF6, GDF7, GDF9, GDNF, GDPD1, GDPD3, GDPD5, GDPGP1, GEM, GEMIN4, GEMIN7, GFAP, GFER, GFI1, GFI1B, GFM1, GFM2, GFOD1, GFRA1, GFRA2, GFRA4, GGA1, GGA3,
GGACT, GGNBP1, GGT6, GGT7, GGTA1P, GH1, GH2, GHITM, GHR, GHRLOS, GINM1, GINS4, GIPC3, GJA1, GJB6, GJC1, GJC3, GJD2, GJD3, GK5, GLB1L3, GLI1, GLIPR1L1, GLIPR1L2, GLIS2,
GLOD5, GLP2R, GLRA1, GLRA2, GLTP, GLTPD2, GMFB, GMIP, GMPPA, GMPR, GMPS, GNA14, GNAI1, GNAS, GNAS-AS1, GNAT1, GNPDA1, GNPTAB, GOLGA8A, GOLT1A, GON7, GORASP2, GOSR1, GOT2, GP1BB,
GP2, GPAT4, GPATCH4, GPC6, GPCPD1, GPER1, GPKOW, GPN3, GPR108, GPR142, GPR149, GPR150, GPR156, GPR160, GPR173, GPR27, GPR3, GPR35, GPR37, GPR37L1, GPR50, GPR55, GPR62, GPR68, GPRASP1,
GPRASP2, GPRC5B, GPRIN1, GPT, GPX8, GRAMD1C, GRB2, GREB1, GREB1L, GRIA2, GRIA4, GRID2, GRIK2, GRIK3, GRIK4, GRIN2A, GRIN2C, GRIN3A, GRIN3B, GRK2, GRK4, GRK5, GRM5, GRM8, GRN,
GRPR, GRSF1, GRWD1, GSAP, GSDMB, GSE1, GSG1L, GSR, GSS, GSTA1, GSTA2, GSTA4, GSTM1, GSTP1, GSTZ1, GTF2E2, GTF3A, GTPBP10, GTPBP3, GUCY1A2, GUCY1B1, GUCY1B2, GUCY2EP, GUK1, GULP1,
GUSBP1, GUSBP2, GUSBP4, GUSBP5, GXYLT2, GYG1, GYG2P1, GYS1, H1-1, H1-10, H1-10-AS1, H19, H2AC20, H2AC21, H2AC25, H2AC2P, H2AC8, H2AX, H2AZ1, H2AZ2, H2BC10, H2BC21, H2BC26, H2BC8, H3-3A,
H3-3B, H3C11, H3C8, H3P6, H4C13, H4C16, H4C2, H4C3, H6PD, HAAO, HACE1, HAO2, HAPLN1, HAPLN2, HAPLN3, HAPLN4, HARBI1, HAS2, HAS3, HAUS7, HAX1, HBEGF, HBP1, HBQ1, HCG11,
HCG25, HCG4, HCK, HCN1, HCN2, HCN3, HCRT, HCRTR1, HDAC10, HDAC3, HDAC4, HDAC5, HDAC7, HDDC3, HDGFL3, HDHD5, HDLBP, HEATR3, HEBP1, HEBP2, HECTD1, HECTD2, HELZ2, HEPACAM2, HERC5,
HERC6, HES1, HES3, HES4, HES6, HEXIM2, HEYL, HGFAC, HGSNAT, HIBCH, HIC1, HIF1AN, HIF3A, HINT2, HINT3, HIPK2, HIPK3, HIRA, HLCS, HM13, HMCN1, HMG20A, HMGA1, HMGCR, HMGN2,
HMGXB3, HMOX2, HMSD, HMX2, HNF1A-AS1, HNRNPDL, HNRNPF, HNRNPH1, HNRNPH3, HNRNPLL, HNRNPUL1, HOATZ, HOMER3, HOOK2, HOXA10, HOXA10-HOXA9, HOXA5, HOXA9, HOXB5, HOXC10, HOXD10, HPCA, HPCAL1, HPD, HPX,
HR, HRH2, HRK, HROB, HS1BP3, HS3ST1, HS3ST2, HS3ST3B1, HSBP1L1, HSD17B1, HSD17B10, HSD17B14, HSD17B4, HSD17B6, HSD3B7, HSDL1, HSF2, HSF5, HSP90AB1, HSPA2, HSPA4L, HSPB7, HTR1A, HTR1B, HTR1E,
HTR3B, HTR7, HTR7P1, HTRA4, HUNK, HYAL2, HYCC1, HYCC2, HYOU1, IAH1, IBA57, ICA1L, ICAM1, ICOSLG, IDE, IDH1, IDS, IDUA, IER3, IFFO1, IFI27L2, IFI35, IFI6, IFITM5, IFNG,
IFNW1, IFT22, IFT38, IFT46, IGBP1, IGF1R, IGF2, IGF2-AS, IGF2BP2, IGFBP3, IGFBP4, IGFBP5, IGFBP6, IGFLR1, IGSF11, IGSF22, IGSF6, IGSF9, IKBKB, IKZF2, IKZF3, IL12A, IL12B, IL17D, IL17RB,
IL17RC, IL19, IL1RAP, IL1RAPL2, IL20, IL20RA, IL27, IL27RA, IL2RB, IL36R, IL6, IL6R, ILDR1, IMMP2L, IMP3, IMP4, IMPA2, INAVA, INCENP, ING5, INHBE, INKA1, INKA2, INO80D, INPP1,
INPP4A, INPP4B, INPP5A, INPP5D, INPP5E, INPP5K, INSL6, INSM1, INSM2, INSR, INSRR, INSYN2A, INSYN2B, INTS1, INTS14, INTS15, INTS7, INTS8, IPO13, IPO9, IQCC, IQCN, IQGAP2, IQGAP3, IRAG1,
IRAG1-AS1, IRAK2, IRAK4, IRF2BP2, IRF4, IRF6, IRF9, IRGM, IRGQ, IRS1, IRS2, IRS4, IRX1, IRX4, IRX5, IRX6, ISCA2, ISCU, ISG20, ISG20L2, ISLR2, ISOC1, ISY1, ISY1-RAB43, ITFG2,
ITGA1, ITGA10, ITGA2, ITGA3, ITGA4, ITGA6, ITGA8, ITGA9, ITGAE, ITGAX, ITGB3, ITGB8, ITGBL1, ITLN1, ITLN2, ITM2B, ITM2C, ITPK1, ITPRID2, ITPRIPL2, IVNS1ABP, IZUMO2, IZUMO4, JADE1, JADE2,
JADE3, JAG1, JAG2, JAK2, JAKMIP1, JAM2, JARID2, JKAMP, JMJD6, JMJD8, JRK, JUN, JUP, KAT2B, KAT5, KAT6B, KAT8, KATNB1, KATNBL1, KAZALD1, KBTBD13, KBTBD3, KCNA1, KCNA2, KCNA3,
KCNA7, KCNB1, KCNC1, KCNC3, KCNC4, KCND1, KCND2, KCNE1, KCNF1, KCNG3, KCNG4, KCNH1, KCNH4, KCNIP2, KCNIP4, KCNJ11, KCNJ12, KCNJ2, KCNJ5-AS1, KCNJ6, KCNJ8, KCNK13, KCNK15, KCNK17, KCNK5,
KCNK6, KCNK9, KCNN2, KCNN4, KCNQ3, KCNQ4, KCNQ5, KCNS2, KCNS3, KCNT1, KCNV1, KCTD11, KCTD12, KCTD15, KCTD18, KCTD19, KCTD20, KCTD6, KCTD8, KDELR1, KDELR3, KDM1B, KDM2A, KDM3B, KDM7A,
KEL, KHDC1, KHDC3L, KHK, KHNYN, KHSRP, KIAA0087, KIAA0232, KIAA0513, KIAA1217, KIAA1328, KIAA1549, KIAA1549L, KIAA1671, KIF14, KIF1B, KIF20A, KIF21A, KIF22, KIF26A, KIF26B, KIF27, KIFAP3, KIFBP, KIFC2,
KIRREL1, KIRREL3-AS3, KISS1R, KITLG, KIZ, KL, KLC2, KLC3, KLF1, KLF16, KLF2, KLF5, KLF8, KLHDC10, KLHDC2, KLHDC8B, KLHDC9, KLHL12, KLHL22, KLHL3, KLHL30, KLHL35, KLHL5, KLHL8, KLK10,
KLK8, KLRC4, KLRC4-KLRK1, KMO, KMT2D, KMT5B, KNDC1, KNL1, KPNA6, KPTN, KRABD5, KRI1, KRT20, KRT5, KRT7, KRT82, KRT8P41, KRTAP10-12, KRTAP10-4, KRTAP5-10, KRTAP5-5, KRTAP7-1, KRTCAP2, KRTCAP3, L2HGDH,
L3HYPDH, L3MBTL1, LACTB2, LAMA2, LAMA5, LAMB1, LAMC1, LAMC2, LAMC3, LAMP3, LAMTOR1, LAMTOR2, LANCL2, LANCL3, LAP3, LARP1B, LARP7, LASP1, LCAT, LCN1, LCN10, LCN2, LCN8, LCOR, LCTL,
LDAF1, LDB1, LDHC, LDLRAD4, LEMD1, LENEP, LENG9, LETM2, LETMD1, LGI4, LGR6, LHB, LHFPL2, LHFPL6, LHFPL7, LIG3, LIG4, LIMA1, LIMCH1, LIMD1, LIMD2, LIMK2, LIN54, LIN7B, LINC00102,
LINC00160, LINC00207, LINC00226, LINC00229, LINC00240, LINC00254, LINC00273, LINC00323, LINC00466, LINC00475, LINC00482, LINC00487, LINC00518, LINC00574, LINC00612, LINC01011, LINC01465, LINC01550, LINC01551, LINC01600, LINC01621, LINC01963, LINC02210, LINC02389, LINC02716,
LINC02875, LINC02908, LINC02913, LINC03040, LINGO1, LIX1, LKAAEAR1, LLGL2, LMBR1, LMBR1L, LMBRD1, LMO1, LMOD1, LMOD3, LMTK2, LMX1B, LOC100128076, LOC100128164, LOC100128239, LOC100128531, LOC100129027, LOC100129520, LOC100129620, LOC100130093, LOC100130238,
LOC100130357, LOC100130417, LOC100130950, LOC100130987, LOC100131655, LOC100132111, LOC100132215, LOC100132352, LOC100132356, LOC100132891, LOC100133286, LOC100133461, LOC100190940, LOC100192426, LOC100268168, LOC100287042, LOC100288069, LOC100288181, LOC100288748, LOC100289473, LOC100289561, LOC100289656, LOC100335030, LOC100499194, LOC100505478,
LOC100505549, LOC100505622, LOC100505658, LOC100505666, LOC100505795, LOC100505918, LOC100506368, LOC100506474, LOC100506746, LOC100507140, LOC100507194, LOC100507351, LOC100507373, LOC100507501, LOC100507577, LOC100507600, LOC100630918, LOC100630923, LOC100652770, LOC113230, LOC148413, LOC150776, LOC150935, LOC153684, LOC154449,
LOC154761, LOC200772, LOC256880, LOC283194, LOC283299, LOC283335, LOC283731, LOC284009, LOC284080, LOC284294, LOC284395, LOC284632, LOC284837, LOC284950, LOC285484, LOC285626, LOC285740, LOC285847, LOC286189, LOC286190, LOC286437, LOC339593, LOC344967, LOC375196, LOC391322,
LOC401463, LOC439994, LOC440028, LOC440117, LOC440600, LOC554223, LOC63930, LOC642852, LOC643542, LOC644145, LOC645513, LOC646938, LOC646999, LOC648691, LOC648987, LOC653486, LOC727710, LOC727896, LOC728084, LOC729609, LOC729966, LOC729970, LOC730101, LOC730102, LOC730668,
LOC90784, LOC91450, LOC93622, LONP1, LONRF2, LOX, LOXHD1, LOXL1, LPA, LPAR1, LPAR2, LPCAT3, LPCAT4, LPGAT1, LPIN1, LPIN3, LPXN, LRAT, LRATD1, LRATD2, LRCH1, LRFN2, LRG1, LRIG1, LRIG2,
LRP1, LRP10, LRP11, LRP4, LRP8, LRRC1, LRRC10B, LRRC20, LRRC3, LRRC34, LRRC36, LRRC37A3, LRRC38, LRRC3C, LRRC41, LRRC4C, LRRC58, LRRC59, LRRC61, LRRC71, LRRC75A, LRRC8C, LRRC8C-DT, LRRK1, LRRN3,
LRRTM3, LRWD1, LSG1, LSM11, LSM4, LSMEM1, LSR, LSS, LTB4R2, LTBP1, LTBP2, LUC7L2, LURAP1L, LUZP2, LVRN, LXN, LY6K, LYL1, LYN, LYPD1, LYPD6, LYPD6B, LYRM9, LYSET, LYSMD3,
LYST, LZIC, LZTR1, LZTS2, LZTS3, M1AP, M6PR, MACC1, MACF1, MACROH2A2, MAD2L1, MADCAM1, MAF, MAFA, MAFB, MAFG, MAFG-AS1, MAGEA8, MAGEB6, MAGED1, MAGEH1, MAGEL2, MAGI1, MAGIX, MAIP1,
MALL, MALT1, MAML2, MAN1C1, MAN2A1, MAN2A2, MAN2B2, MAN2C1, MANSC1, MAOA, MAP1LC3B, MAP1LC3C, MAP2, MAP2K1, MAP2K7, MAP3K10, MAP3K13, MAP3K15, MAP3K4, MAP3K5, MAP3K6, MAP4, MAP4K2, MAP4K5, MAP6D1,
MAP7, MAPK1, MAPK11, MAPK13, MAPK14, MAPK1IP1L, MAPK8IP3, MAPK9, MAPKAPK3, MAPKBP1, MAPT, MARCHF1, MARCHF2, MARCHF3, MARCHF5, MARCHF7, MARCHF9, MARCKS, MARCKSL1, MARF1, MARK1, MARK2, MARK2P9, MARS1, MARVELD1,
MARVELD2, MARVELD3, MAST1, MASTL, MAT1A, MAT2A, MAT2B, MATCAP1, MATK, MATN2, MATN4, MAZ, MB, MBD2, MBD3, MBD5, MBLAC2, MBOAT4, MBOAT7, MBTPS1, MBTPS2, MC1R, MC3R, MC5R, MCF2L,
MCF2L-AS1, MCHR1, MCIDAS, MCM10, MCM3AP-AS1, MCM9, MCUR1, MDM2, MDP1, MEAF6, MEAK7, MECOM, MED11, MED12L, MED13, MED13L, MED14, MED17, MED18, MED20, MED23, MED4, MEF2D, MEG3, MEGF10,
MEGF11, MEGF6, MEGF8, MEIOC, MELTF, MELTF-AS1, MEOX2, MERTK, MESP1, MESP2, MEST, MESTIT1, MET, METAP1, METRN, METTL17, METTL21A, METTL23, METTL24, METTL25, METTL25B, METTL2A, METTL2B, METTL5, METTL8

Gene list: CTCF_H1-hESC_hg19_2
